Disease: distal arthrogryposis type 2B
Species: Xenopus laevis
Database: Alliance of Genome Resources disease annotations
Description: A distal arthrogryposis characterized by contractures of the distal joints of the limbs, triangular face, downslanting palpebral fissures, small mouth, and high arched palate.
Identifier: DOID:0111599
Synonyms: arthrogryposis multiplex congenita, type 2B; DA2B; distal arthrogryposis multiplex congenita, type 2B; distal arthrogryposis multiplex congenita type II, with craniofacial abnormalities; Freeman-Sheldon syndrome variant; FSSV
Parent terms: is a Distal Arthrogryposis Type 2
Child terms with annotated genes: distal arthrogryposis type 2B1 (2); distal arthrogryposis type 2B2 (2); distal arthrogryposis type 2B3 (2)
Evidence codes: IEA electronic annotation

Associated genes (6):
- myh3.L (myosin, heavy chain 3, skeletal muscle, embryonic L homeolog): implicated via orthology, IEA based on MYH3 (Hsa)
- myh3.S (myosin, heavy chain 3, skeletal muscle, embryonic S homeolog): implicated via orthology, IEA based on MYH3 (Hsa)
- tnnt3.L (troponin T3, fast skeletal type L homeolog): implicated via orthology, IEA based on TNNT3 (Hsa)
- tnnt3.S (troponin T3, fast skeletal type S homeolog): implicated via orthology, IEA based on TNNT3 (Hsa)
- tpm2.L (tropomyosin 2 L homeolog): implicated via orthology, IEA based on TPM2 (Hsa)
- tpm2.S (tropomyosin 2 S homeolog): implicated via orthology, IEA based on TPM2 (Hsa)

Further genes annotated to more specific terms (2):
tnni2.L, tnni2.S
